Compound: T-5224
Species: Homo sapiens
Database: Probes & Drugs

Targets (4):
- JUN (Jun proto-oncogene, AP-1 transcription factor subunit): inhibitor; biochemical pActivity 5.0; cellular pActivity 5.0
- UGT1A1 (UDP glucuronosyltransferase family 1 member A1): biochemical pActivity 5.57
- UGT1A3 (UDP glucuronosyltransferase family 1 member A3): biochemical pActivity 5.23
- UGT1A8 (UDP glucuronosyltransferase family 1 member A8): biochemical pActivity 5.44
